# anterior paraventricular nucleus

Organism: Homo sapiens
Source: Harmonizome dataset TISSUES Text-mining Tissue Protein Expression Evidence Scores
Set type: tissue
Association: protein-tissue associations from automated text-mining of biomedical literature
Measurement: association by text-mining

The anterior of the two nuclei paraventriculares thalami. (BRENDA Tissue and Enzyme Source Ontology, BTO_0002455)

Genes (11):
- GALP (galanin like peptide)
- CARTPT (CART prepropeptide)
- RPS19 (ribosomal protein S19)
- GAL (galanin and GMAP prepropeptide)
- AGRP (agouti related neuropeptide)
- FOS (Fos proto-oncogene, AP-1 transcription factor subunit)
- GAD1 (glutamate decarboxylase 1)
- PYY (peptide YY)
- HCRT (hypocretin neuropeptide precursor)
- NPY (neuropeptide Y)
- NPS (neuropeptide S)
